Organism: Homo sapiens
Source: Harmonizome dataset CTD Gene-Chemical Interactions
Set type: chemical
Association: gene-chemical associations by manual literature curation
Measurement: association by literature curation

Genes (25):
MMP3, PPP1CC, ABCC1, CASP3, MMP1, BCL2, BAX, APP, NOS3, CCNB1, KCNJ4, DAO, ELAVL1, KCNJ12, MPO, ATP8B1, TXN2, CCNA2, HIF1A, PPP1CA, IFNG, MT-CO3, CP, ABCB1, DUOX2

Set: Sodium Azide
The sodium salt of hydrogen azide (hydrazoic acid). (Chemical Entities of Biological Interest Ontology, CHEBI_278547)
Link: http://ctdbase.org/detail.go?type=chem&acc=D019810
